Ovarian Serous Adenocarcinoma
Homo sapiens, DisGeNET, curated associations

UMLS: C1335177
Class: Neoplastic Process

Associated genes (23):
- FGFR2 (fibroblast growth factor receptor 2): score 0.40; UNIPROT; 0 papers
- ALK (ALK receptor tyrosine kinase): score 0.31; UNIPROT; 0 papers
- MAP2K4 (mitogen-activated protein kinase kinase 4): score 0.31; UNIPROT; 0 papers
- ERN1 (endoplasmic reticulum to nucleus signaling 1): score 0.30; UNIPROT; 0 papers
- JAK2 (Janus kinase 2): score 0.30; UNIPROT; 0 papers
- MARK1 (microtubule affinity regulating kinase 1): score 0.30; UNIPROT; 0 papers
- MAP3K4 (mitogen-activated protein kinase kinase kinase 4): score 0.30; UNIPROT; 0 papers
- NTRK1 (neurotrophic receptor tyrosine kinase 1): score 0.30; UNIPROT; 0 papers
- RAF1 (Raf-1 proto-oncogene, serine/threonine kinase): score 0.30; UNIPROT; 0 papers
- CDKL5 (cyclin dependent kinase like 5): score 0.30; UNIPROT; 0 papers
- TEK (TEK receptor tyrosine kinase): score 0.30; UNIPROT; 0 papers
- TTN (titin): score 0.30; UNIPROT; 0 papers
- TRRAP (transformation/transcription domain associated protein): score 0.30; UNIPROT; 0 papers
- TRIM24 (tripartite motif containing 24): score 0.30; UNIPROT; 0 papers
- SLK (STE20 like kinase): score 0.30; UNIPROT; 0 papers
- MAST1 (microtubule associated serine/threonine kinase 1): score 0.30; UNIPROT; 0 papers
- STK36 (serine/threonine kinase 36): score 0.30; UNIPROT; 0 papers
- MYO3A (myosin IIIA): score 0.30; UNIPROT; 0 papers
- TRPM7 (transient receptor potential cation channel subfamily M member 7): score 0.30; UNIPROT; 0 papers
- SNRK (SNF related kinase): score 0.30; UNIPROT; 0 papers
- CAMKV (CaM kinase like vesicle associated): score 0.30; UNIPROT; 0 papers
- LRRK2 (leucine rich repeat kinase 2): score 0.30; UNIPROT; 0 papers
- NEK7 (NIMA related kinase 7): score 0.30; UNIPROT; 0 papers
